Organism: Homo sapiens
Source: ChEA3 tissue library, urinary
Content: genes co-expressed with the factor in samples of this tissue

Co-expressed genes (300):
ZNF671, ZNF84, TP53BP1, POLI, ZNF135, ZNF559, TIA1, ZNF559-ZNF177, ZNF532, ZMYM2, MBTD1, ZNF43, ZNF354C, ZNF606, ZNF776, ZNF649, SMAD4, RFX3, ZNF558, ZNF253, TCF12, ZNF69, ZNF254, ATF7IP, ZNF248,
CTPS2, HEPH, OGA, N4BP2, ZNF577, ZNF160, SUPT20H, CASD1, TNKS, INPP5F, PTPN13, ZIK1, SECISBP2, ZNF334, ZNF93, ZNF551, ZNF134, PIK3C3, PCMTD2, ZNF586, PBX1, ZNF33A, ARID2, ZNF730, IL17RD,
ZFP14, ABI2, PPP1R9A, ZNF700, MTA3, MLH3, ZNF528, ZNF300, DNMT3A, ZNF83, ZNF439, UNC5D, TMTC2, ZNF510, ZNF154, KMT5B, ICE2, RBM5, FRAS1, HYDIN2, NBAS, DGKK, FREM1, ZNF627, PCM1,
ZBED5, ZNF250, AQR, ZNF561, TDRD3, ZNF616, ZNF140, ZNF555, ZNF708, SPG11, WDR19, AGO4, PCDHB15, ADNP, ZNF141, BMPR1A, ZNF292, NREP, RP11-255H23.2, ZNF880, ZNF572, ZNF846, DMTF1, PCDH18, ZNF544,
SCUBE3, ZNF91, ZNF677, ZNF417, DNAAF9, BBS9, ZNF211, ZNF738, ZNF780B, ZNF772, ARMCX4, MGA, ROBO2, POGZ, TSC1, SEMA6A, SEMA3D, ZNF266, MIOS, ZNF610, ZNF704, GTF2IRD2B, KLHL24, VPS8, ZNF605,
CHD9, GABPB1, ARHGAP28, TTC17, WDR27, TENM4, NAIP, MINDY2, ZNF33B, PAN3, ZNF197, MAP4K3, ZKSCAN1, ZNF423, ZNF814, GOLGA6L9, SNAPC3, RNF144A, ZNF808, INTS3, TFDP2, ZNF836, ZNF229, PEG3, PLEKHG1,
RABGAP1, TRIM13, RALGPS1, TBCK, PTPRG, ZNF124, ZNF251, CAPRIN2, ZNF682, SENP6, ZFP2, ZNF260, RIMBP2, IGF2, KIAA0753, BPTF, RBFOX2, BAZ2B, ZNF329, JPH4, DPY19L3, MEIS1, IGSF1, KLHL14, MECOM,
GTF2I, ZNF285, ZNF662, DPP10, ZBTB44, MAGI2, SESN3, SCAF11, NAALAD2, PTPN5, KDM5B, GLG1, ZNF235, HMCN1, EFS, TRIM24, ZNF542P, GPATCH2L, CMTR2, CC2D2A, EVC2, ZNF132, DDX6, ZNF441, ZNF641,
CTD-2027I19.2, HP1BP3, ZBTB37, NYNRIN, ZNF594, PTAR1, REST, ADGRL3, PDE6B, TOGARAM1, PCDHGB6, PMS1, DACH2, REV1, SELENOV, ZNF770, SLX4IP, VASH2, CHD6, MAGEL2, GARNL3, OPCML, ZNF12, CEP95, RCBTB2,
KAT6B, ZNF433, UBR2, ZFP28, ZFP62, NPIPA1, AC136896.2, ZNF426, TUT4, ZNF496, SLC35E2B, MAML3, LUC7L, ZNF548, FAM111A, ATG14, ZNF462, RBM6, IPO5P1, PLEKHH1, AHSA2P, ZNF133, FNTA, HOXB3, WT1,
TSHZ2, CSRNP2, SPRED1, PLEKHA5, L3MBTL1, STAU2, GPC3, PCDHB12, RP11-124L9.2, WASH5P, ZDHHC17, UNC5C, ZNF844, PNMA3, ZNF587B, ZNF626, LAMA1, CEP192, ARHGEF9, ARMCX2, TSPYL3, ZNF415, ZNF320, OGT, BNIP3P9,
AHI1, CMYA5, TRIM45, ZNF75D, ZNF252P, PLAG1, STK32A, ZBTB1, TRA2A, ITGA9, FAT4, PGAP1, HYDIN, PIAS2, DDHD2, NKTR, ZNF10, ST6GAL2, ZNF827, KIAA1217, NSUN6, IFT80, NAA16, NSD3, EXOC4

Transcription factor: ZNF418 (zinc finger protein 418)
